Organism: Macaca mulatta
Source: Gene Ontology annotations
Aspect: biological process
Evidence codes: IEA electronic annotation

Genes annotated directly (2):
- SLC15A3 (solute carrier family 15 member 3): involved in, IEA
- SLC15A4 (solute carrier family 15 member 4): involved in, IEA

GO term: peptidoglycan transport
The directed movement of peptidoglycans, a class of glycoconjugates found in bacterial cell walls, into, out of or within a cell, or between cells, by means of some agent such as a transporter or pore.
Identifier: GO:0015835
Synonyms: murein transport
Parent terms: is a nitrogen compound transport; is a carbohydrate derivative transport
